Organism: Rattus norvegicus
Source: Gene Ontology annotations
Aspect: biological process
Evidence codes: IBA biological aspect of ancestor; IEA electronic annotation; IMP mutant phenotype; ISO sequence orthology

Genes annotated directly (6):
- Maml1 (mastermind-like transcriptional coactivator 1): acts upstream of or within, ISO | involved in, IEA; IBA
- Maml2 (mastermind-like transcriptional coactivator 2): involved in, IEA; IBA
- Maml3 (mastermind-like transcriptional coactivator 3): involved in, IEA; IBA
- Notch1 (notch receptor 1): acts upstream of or within, ISO | involved in, IMP PMID:12853432; IEA
- Rbm15 (RNA binding motif protein 15): acts upstream of or within, ISO
- Rbpj (recombination signal binding protein for immunoglobulin kappa J region): acts upstream of or within, ISO | involved in, IEA; ISO

GO term: positive regulation of transcription of Notch receptor target
The activation of transcription of specific genes as a result of Notch signaling, mediated by the Notch intracellular domain.
Identifier: GO:0007221
Parent terms: is a positive regulation of transcription by RNA polymerase II; part of Notch signaling pathway
